Organism: Homo sapiens
Source: TFLink, small- and large-scale evidence (part 3 of 4)

Targets, continued:
LCK, USP45, OXLD1, DNTTIP1, DYNLT2B, MOXD1, AGAP2, PKD2, HBEGF, ADD1, SMIM29, CDKAL1, BSX, CLPP, PITPNM2, CLCNKA, SCN4A, CLLU1, SYNPO2, LRP2, SENP1, SLC15A4, BIN1, ARID3C, SDE2,
SSX2IP, DIAPH1, TMEM14C, ZNF41, LRRC10B, IGLV2-14, NOC3L, STX10, BRI3, NMT1, CEP170B, CDK13, TEKT1, HEY1, TRMT5, SMO, LDAH, ACSL1, AKAP7, EXOSC5, TMEM200B, ESAM, IL17RC, MED23, NFAT5,
INPP5E, BAZ1A, MAGEL2, LARP1, GMCL1, HSF1, SPATA16, NOPCHAP1, NOSIP, COX8A, UBA1, PI3, CARNMT1, HASPIN, WHRN, ANKRD39, GUF1, MACROH2A1, EHF, CHD1, MRPL50, PPDPF, LMO2, CDKN1B, ANO8,
POU6F2, YIPF3, TMEM256, CFAP97, COMMD1, ST20, MTX2, CENPA, POLR3A, BRME1, AMPD3, ASS1, DENND2C, CHMP7, CCDC12, CLDN23, IGFBP7, PBRM1, RPN2, SH2B1, EEA1, MTMR3, COG8, TIMM8B, SHISAL2B,
SPIN4, FKBP5, LPCAT3, RAB6B, SEC62, ZMPSTE24, MAFF, CD79A, GALNT5, ZNF230, TRADD, TRAJ45, ITGAV, RBBP4, HMGN4, AQP11, ADH5, MPND, PCBP4, PBX3, VPS4A, RBM34, RECQL, LRCH3, HOGA1,
SLC25A35, PKP1, CDC42EP2, TBC1D22A, SLAMF6, HPS6, CYB5R1, GPR65, ZNF383, C8orf88, ASNS, CCDC85A, NTHL1, INSL6, MALL, FANCG, LYAR, CSPG4, TNFAIP2, LYRM2, IGKJ5, ABHD10, TXNL4A, PPP4R3A, MED21,
LCA5L, RSL1D1, MAVS, AKAP12, KCNG1, ANXA4, TRAJ5, SYT8, PDGFD, ZNRF3, UNC5B, APPL2, KCNK2, NFIL3, LASP1, IPO8, CELSR1, KBTBD8, REX1BD, POGZ, TIMM10, GBA2, UBB, KCTD8, MYDGF,
MTNAP1, ECH1, UGGT2, FKBP10, CACNA2D3, RNF180, MIR1915HG, HYCC1, NTMT1, PSMB1, TOP1, GRAP2, PRTG, IBTK, PABPN1, LRP2BP, ANKRD18B, SAMD11, ADNP, CARD16, PFKL, EPSTI1, UQCC1, VPS13B, EXOSC3,
ADAMTS17, HSD3B7, BSND, PRDM5, ADRA2B, SYT1, AFF2, FNBP1L, FYCO1, KLF11, CFAP107, TXLNG, ERP29, MORF4L2, HEATR3, SEMA4D, ABCC4, PFN4, KCNK9, PPIH, ANKRD31, USP11, SMG1, GPR180, IPO9,
RHOF, IGFBP5, RASD2, RPL21, RAG1, MVD, NRP2, NT5DC2, KATNAL1, CCDC51, SHANK1, WWC1, CASP3, G6PD, POU2F3, TOP6BL, JRK, PGAM1, CEP120, CPAP, COX18, IGF2BP1, IKBKB, RNF103, MATCAP2,
MYPOP, ZNF256, GPR21, IGSF9B, TOMM70, ID3, OLFM1, SHB, CD3D, H2AC7, OLIG2, SIN3A, DCAF15, CRBN, SRRD, FANCD2, FIS1, MCCC1, TRIM14, RHOH, RAD54L, ADAM9, BPI, PEA15, KCTD17,
UBE2Q2, ATL3, TRAJ49, REXO2, UBE2D3, SLU7, ARFGEF1, CYP4F3, DAPP1, TMEM51, CCDC85C, PUF60, ECHDC3, DMBX1, PLD1, GSTZ1, IGLV1-47, FOXO4, ANKRD28, TPPP3, ATP6V1B2, CD68, IRF3, SKIC8, MICALL1,
SMU1, TTC9C, ZDHHC20, FAM171B, PLA2G4B, PDLIM7, INMT-MINDY4, CHSY1, RIN3, LGI2, CCNA2, DYDC1, DENND5A, CACNA1F, PIGY, NEMP2, UBN1, SNURF, ITGA4, FER, ZNF350, EIF5, CAVIN2, SHISA9, TBX6,
KIAA1586, SYNC, TEAD3, KCTD12, ANKRD1, THOC1, JPH2, NOVA2, PSMA4, ARSD, TIMP3, IFI44, MEPCE, SFMBT2, UBP1, RASA2, PRDX5, YPEL1, PTCD3, DEXI, ZNHIT2, MYOT, XRN2, FKBP1A, RTN4,
NTF3, LAMA2, AGPAT2, ASB4, THAP6, SERPINH1, FAM133A, ZNF891, ARID1B, C22orf39, SEL1L, OGFRL1, ADGRE3, SMYD2, PSENEN, TINF2, CDK1, ST6GAL2, BTBD8, PCBP2, ATP6V1F, TRIM37, CDK16, ANKRD7, ACTR3C,
NDUFA5, C9orf43, RAB8B, BRD4, TASOR, TSR2, MROH8, RORB, FBXO40, ZSWIM6, ARHGEF28, CAB39L, NEURL1B, ERAP1, CIMIP6, CCDC134, IGFBP1, SNX11, GFY, PON3, FGFR3, SLC25A20, SDHB, TSNARE1, LRRC45,
SLC35F1, ARHGAP9, ZC3H13, PEX26, CEP290, QTRT1, ADSL, GRHL3, FBXO16, TRIM66, AP3B2, PPFIA4, DLX2, FREM2, LRP8, SCHIP1, SLC16A13, NAPB, EIF4ENIF1, TLE2, MFSD6, DMKN, TSPAN14, XPC, CYP1A1,
CTTNBP2NL, CNST, SHANK2, COMT, ZNF609, RAI1, ADGRG2, PICALM, TRAPPC6A, GANC, ALDOA, CDADC1, REEP5, TIMM23, CR1L, AXL, RIPOR3, NADSYN1, POLR2E, SLC23A1, LDLR, MCM10, MRS2, NEGR1, FGFR1,
ZDHHC18, NT5C, ADCK1, RHOT2, IRF4, ANKRD34A, TRARG1, LTBP2, METTL15, R3HDM1, MACROD1, MACROH2A2, NCKAP5L, EFHC1, IFI44L, RNF121, BAIAP2L2, DDX31, EML6, RCC1, SEZ6L2, TMEM209, TMED4, ACTMAP, ATRNL1,
KDR, NBPF19, NAT9, TOMM20, CD2AP, LLPH, UBA6, SLC1A4, ZFP2, NRARP, CDH23, ARV1, RARRES1, NR1I2, MSMP, ZNF692, DNAJC3, SAMD13, FANCL, FOXA1, RNF223, FAM86C1P, ZRANB3, ETHE1, TTYH3,
CNOT1, MYL9, SRSF9, MCRIP1, CCZ1B, SNAPC2, SRBD1, ENG, TAF1B, MAPKAPK3, MAP3K8, ZBED4, OR13J1, IQUB, CCDC93, SP3, MISP3, FLNA, FARP1, GABPB2, WRAP53, PRELID3B, PNPLA2, SRFBP1, FBXL20,
CEACAM19, DENND5B, GEN1, MX1, NUAK1, TEX48, ARMC9, PSMA7, NEK4, SPNS3, NPAS2, ARMCX4, SART1, PTPN14, KIF18B, ACOT4, SNRPG, HSPA4L, SCP2, KCNE1, CYP4B1, ATPAF2, ANKH, RAB29, METTL2B,
MRTFA, PARP4, ATAD3A, NAB2, VEGFA, SLC44A1, ENOPH1, KCNE3, RAB27A, TNFSF15, PKD1, DNAJB14, RFC1, FGGY, ERCC6L, AURKB, AOC2, BNIP1, GOLT1A, AVPR1B, CDHR1, S100A1, EFNA5, TNFAIP1, TMEM120B,
CENPC, TMEM9, DUSP15, RNASE6, ASNSD1, ZNF250, SLC38A11, H3C1, INTS6L, CHST11, DNHD1, CDC50A, ZNF101, TRMT6, PTPN7, NOP58, CCS, ARGLU1, PRRC1, ASAH1, DHX9, CFAP53, WBP4, ZSCAN5A, BEST1,
PDGFB, OSER1, NFATC2, WDR73, EIF3A, CUEDC2, EPS8L2, TMEM230, MKRN3, MIER1, SESTD1, MIER2, PLAT, SRRT, SYT17, KRT32, ARF6, TMEM100, ANO9, BRINP3, NPTN, CD8A, UXT, RAB5A, SUPT16H,
FZD3, CLDN1, THAP12, PLCG1, WNT1, IL19, RGS7, SMC5, SEMA5B, CELF6, CACNG6, LEP, PROCA1, DEFB113, APOC1, ARK2N, FABP4, ARPC1B, ADAMTS19, CFAP91, NUDCD1, BEND7, THSD1, MKNK2, MIPOL1,
FAM186B, HIF1AN, SDC4, REXO4, TAF1A, TMEM14B, IKBKE, LIAT1, SERAC1, SCD, PMP22, MYPN, C10orf143, NADK, VPS25, NAA25, DNAJC13, SHE, PDS5A, FZD2, ICE1, TMED1, MRPS30, CCDC170, SH3GLB2,
VAMP5, IL6, SUCLG2, SLC25A47, COG7, MS4A5, MTERF4, BBS2, VPS36, NPC2, CADM4, MAP7D2, NFE2L2, TFAP2A, MAGEA1, PFKFB4, SP9, BSN, TM9SF1, KCNN2, PIGT, CHAC1, PROSER3, TRIO, PROM1,
ZNF461, RASL12, ATP5MC1, GSTP1, CEP68, POMP, MIP, BLOC1S6, CYFIP2, TRIB3, SLC50A1, NRN1L, PDGFRA, ATRAID, DNAJC10, SPO11, DAGLA, GMPPA, AHCYL2, SPATA12, BEX1, TAPBPL, PPM1H, ZNF860, ANXA1,
MPP3, NPAT, GABRA6, VNN2, POU4F1, SMG6, ADIPOR1, FCRL3, AHNAK2, MTHFS, DNAJC8, SSR4, FSAF1, CRYZL1, CTNS, C11orf24, GLS, CKLF-CMTM1, MRPS18A, NUP93, OLFML2B, CALCR, MUS81, SCRN3, OCIAD2,
AMMECR1, CHCHD2, OGA, MYCBP2, HAUS7, FCRL5, NAT14, FAIM, LAMB2, EVPLL, CLCN7, LMX1B, TCP11, HECW1, AFAP1L1, GPHRA, CATSPERG, PPME1, UQCRQ, JAML, PRSS57, SIM2, SLC25A17, FMC1, ZNF724,
GUK1, PAG1, NRG1, EDC3, ANO6, SLC44A2, GOLGA3, COL20A1, DHFR2, AP4M1, ARL16, EPS15L1, GNMT, TMEM229B, COL12A1, ZFYVE28, DCXR, FPR2, PDZK1IP1, TMEM91, CHLSN, ITGB3BP, CDC6, GPX4, AQP6,
EDA, TBR1, MSH6, CDC42EP4, PCDHB2, TRAK2, DISP2, DLAT, PSME3, MAN1A2, RICTOR, FLYWCH2, GCFC2, BRWD3, FAM20A, CUEDC1, FAIM2, RSPRY1, TKFC, BTBD9, BBS10, IPPK, ZNF182, S1PR2, FOXK1,
RDH10, OR2L3, CERKL, ZNF57, UGT1A4, RHOU, CALHM5, PDE6D, TMEM240, CLN6, LIMD1, C19orf47, GPRASP3, IKZF1, IFFO2, DERL1, C2orf42, ADRA2A, NAP1L2, LRRC14, BBS9, PLA2G4D, NEK2, FMNL2, TRIML2,
ERG28, ACTG1, EIF4EBP1, TTC32, REEP4, LVRN, ZNF619, FBXO48, PRCP, SCIN, NUDT1, PDSS2, RAB3IP, VWA5A, HSDL1, OSBPL11, PDE10A, NUBP2, H2AZ2, PTGES, NOD2, HAUS1, ANKRD10, ATG4D, RBM19,
GATA6, RPA3, BTG1, VSTM4, DUSP19, KLHL11, SCYL2, PDCD10, LIN7A, CYB5D1, ZNF510, H1-6, MAMDC4, C16orf54, MAPK1IP1L, ZNF205, GLI2, DMBT1, HACL1, TMPRSS6, RHOT1, RAC3, SFXN4, CABCOCO1, PMS1,
C11orf21, HERPUD1, CHKB-CPT1B, SLX4, ZNF276, HPS3, CNTN1, ROR1, SLC39A3, MRPL35, PINLYP, WDR70, NDUFS6, WDR20, AMOTL2, ATG7, CACNA1H, TPM1, BLOC1S4, SPAST, SRSF10, KIF19, CSTF2, FXR2, MED27,
CYBRD1, CDC42BPA, SLCO3A1, DMXL2, LRRC70, ZMYM3, IGKC, SRF, MMP23B, PSEN1, RSPH3, CSE1L, IRAK2, LHX4, CCL25, CFAP184, FLVCR2, ALAD, ANKLE2, TRIM4, SOWAHA, TRAIP, PAAT, COX10, ZIC1,
HSPE1, ASF1A, MAP3K7, DRD1, CLEC2B, FAXC, FYTTD1, ANKRD33, HS3ST5, NLRP11, TMEM59, LHFPL3, PNMA1, LCORL, CNNM2, DEPP1, TMEM250, ENO4, ADAMTS4, YWHAH, DNASE1L3, TMEM64, MTA3, KLRC4-KLRK1, GPC5,
ZDHHC24, RWDD2B, KIF18A, ZCCHC24, EIF2S2, KBTBD3, IFITM1, BTD, KPNA4, ZNF622, CNN2, FCF1, PSMG4, ARMC8, PHLDB1, AGL, TDRD1, LHX3, TRIM28, IVNS1ABP, UCHL3, CELF3, TDP1, SRRM2, NUDT5,
RFPL2, SGSM1, CDCA5, VPS35L, ABI2, ZBTB7B, BMPR1B, SRP9, FBXO11, GNG10, SAAL1, ZC3H12C, EML3, MKS1, CHMP4B, SLC30A7, SH2D6, MB21D2, BTBD17, ZNF106, HOXA5, FYN, SH2D4B, MCM4, ZNF331,
DUSP1, CDK11A, PTPN23, SCUBE2, RPL24, LAMP5, PLEKHN1, ZMAT1, INSYN2A, PPP1R3F, SLC12A8, SMOX, LOXL4, PRKAB1, RPL26L1, CAVIN3, TMEM92, RRS1, NEK11, GLIS1, EPB41L5, ZNF644, COL1A1, FBXO24, SETD2,
CLIC2, OTX2, BAALC, CPLX3, RGS13, TSSC4, TCEAL9, LAG3, FAM174A, GALNT7, TBC1D16, SPINDOC, EPN1, PLEKHG4, MTERF3, SCAF4, NECAB3, ARSG, HHLA1, ANKRA2, MED25, DHX37, DTWD2, CFAP298, ZNF804B,
TNIP1, UVSSA, LDLRAD4, RNFT2, CIDEB, LSM8, ZDHHC8, ZMYND15, ZNF726, FAM3B, SORCS2, NBEAL2, RAB2A, SLC25A5, ZKSCAN3, MRPS7, COG2, HPRT1, EVA1C, CNPY4, IGLV3-9, MAP2K2, PARP14, CPSF2, PCDH1,
CHMP4A, VMP1, NLE1, TMEM253, GTF3A, LIG3, MYBBP1A, VSX1, NUMA1, CYP27C1, MUC1, SIPA1, POU2F1, GPR141, CYP2W1, MRGPRF, AFDN, CCNL2, CLPTM1, TRIM7, NDFIP1, PTPRQ, DRC3, EXOC8, ZNF778,
TOX, GNPTG, LNP1, PDCD1LG2, TBL3, SMCHD1, CDS1, GPR135, PLEKHG5, DRAM2, MICAL3, HECTD1, CRAMP1, RBMS1, HADHB, FNDC4, POLR2D, ZNF566, BCL2L1, RGS16, TMEM184A, OLFML3, GRK2, ZNF425, PEBP4,
RHCG, TTC33, KIAA1328, ZNF501, ABCA13, SIGMAR1, C5AR1, NTSR2, EARS2, SLC4A7, MYCT1, IVD, KLHL25, MASTL, ASIC3, TNIK, ZMAT3, HSPB1, TAF11, PNPLA4, NBPF1, CXCL16, PARVA, C3orf38, CWC15,
TMEM52, TOGARAM1, RIC1, HSCB, EIF3D, ATP2C2, OBI1, RGS12, KIRREL3, AQP3, IFNG, ZFP36L2, CSDC2, PAPOLB, CASK, ANAPC1, AADACL3, MYL6B, IFI16, OAZ2, NMBR, SOX2, MOK, C19orf25, EPHA10,
ZG16B, VIPAS39, SHLD1, TMEM178B, OTULINL, PTPRN2, TMEM44, PIN1, RNF220, RFFL, DBNL, HJURP, CACUL1, NARS1, GPHN, AK8, RBBP8NL, PRKD3, MBTPS1, MEX3D, KCNG3, SRXN1, RPRML, THBD, NUTF2,
SHLD3, SGO2, CMTM8, RPRM, HOMER1, ZNF780B, TRAJ22, ZNF445, ITM2B, KRT7, GPATCH3, OGG1, YAE1, ZNF730, ZNF442, DSTYK, OR13G1, ADAMTS15, AKIP1, ZNF768, WDR83OS, CCNT2, PTGES2, MED17, AARSD1,
TLN1, PALM, ARMH1, ARHGEF12, TMEM200A, KPNA5, EPM2AIP1, EGLN2, ZBTB26, SH3GL2, CACNG7, CXorf58, TXLNB, SLFN13, SOAT2, RNF225, SGO1, ZNF710, HEBP1, KDM6A, NIFK, CCDC62, FAM32A, XPO7, SPRED1,
ICA1L, SYT10, ZNF283, UBE2W, RAET1G, ORC2, PRICKLE4, ZNF384, CCDC154, LRRC1, ACVR1C, TMEM223, GPS2, HMX2, MAB21L3, SYDE1, TRAJ35, FABP3, GRIN2D, KAT2A, POFUT4, SLC5A3, GGT7, NCAPD2, RIMS3,
BRINP2, ARHGDIA, DOCK10, HACD2, PMS2, MT2A, ESPL1, NAPG, PEX10, CCDC59, SOAT1, PSKH2, ATG12, RAB11FIP4, TTC21A, C6orf120, PKN3, FOXJ2, PGAP4, DNASE1L1, RGP1, TLR6, TAF4, HIGD2A, TRIM6,
CILK1, TIMM8A, SYNGR2, ISCA1, MAPK7, ABL2, MED11, FAM222B, XPO5, IGLV11-55, GPN3, HMMR, CCDC32, GPC2, CNIH4, SHCBP1, PVR, CD40LG, ACSL4, LRATD2, ANP32B, ODC1, VWA8, TAOK3, FAM222A,
CCND1, RXYLT1, SLC1A2, USH1G, MTF2, SFN, TTF1, AARS1, HIF3A, CNGA4, OXTR, H2AC11, MSGN1, TBX20, PLEKHG4B, CES2, FKBP15, FANCA, HDGF, AURKA, TEDC2, SYNJ2, LCTL, DLX5, ALYREF,
WNT7B, YJU2B, RAPGEF5, FAM9B, ZFAND5, TRPC4AP, TRAPPC6B, RBPMS, SCFD2, DYNLRB2, SLC25A44, RCAN3, EFHD1, NCOA5, NUP88, DNAAF11, GAPT, NT5M, HCK, TSPAN3, CALHM1, ZNF197, PSMA3, INAFM2, OPN5,
PSMA2, TREML2, AHDC1, MANEA, FERMT1, POMK, HIC1, RALGAPA2, KIF12, ANTKMT, ABR, KCNV1, PLS3, STK11IP, MLX, PRKG1, CRYBB1, MSL2, SMIM1, EYS, ZNF221, TMEM168, PABPC1, POLR2B, GLG1,
RAPH1, UBXN2B, MAP10, SLC35E4, RBMX, LONRF2, MTMR4, GSE1, GSTO2, DUSP12, MRPL32, UBE2D4, NCOA2, ARL6IP6, ATP6V1D, CFAP206, SWI5, C2orf69, RGS5, TPX2, EID2B, BRK1, SMAGP, SAP30, RPL7A,
NXPH4, ATP13A2, PXMP2, GNLY, IL17RE, TRDV3, HILPDA, TRIP6, ENPP5, SULT2B1, ARFGAP2, TNIP3, C2CD2L, IGFBP4, CPTP, VPS33A, RPIA, NR1D1, ACOT13, CDK20, ZNF496, FAF2, NPC1, CDK18, THOC6,
MAGT1, LIN28A, LINGO1, SLC25A30, C5orf22, RBM41, TRAFD1, RCOR1, GFER, FASTK, HSD17B10, RRP1, HOOK1, APCDD1, DDHD1, CRIPT, SCN2B, RNFT1, P4HA1, TMEM14A, EMC4, SPMIP3, CREB3L2, ZNF321P, SLCO2B1,
EMSY, XRCC2, TFPI2, CDK2, SMCO4, TYW1, C1orf232, PSMB2, TAF2, RFX5, USP22, TFE3, GABARAPL2, ZBTB43, RAC1, DDIT4L, POLR3E, GZMA, ANKS3, GPR84, PTPA, DAAM1, CHST15, POLDIP3, NAPA,
GPR143, MBLAC2, GARIN5A, LUC7L, PGM3, KIRREL1, TMEM107, RNF224, SNAP29, MRGBP, NAP1L5, ASPNAT, SPTSSA, CNTF, ACTBL2, PCSK4, SSTR5, EEF1G, DPP3, ADGRD1, PIK3CD, KMT2E, TP53I13, AAMP, ZFP69B,
PNO1, VPS37B, SHC4, SLC71A1, OTULIN, PACS2, UTP3, CTSC, NGRN, SIDT2, DESI1, TRIM46, NDUFS3, RWDD1, PPA1, STAT5B, TRIM32, DVL3, SHC3, IL11, TBC1D7, TTC39A, TANC1, PRMT6, APOA2,
MOCS3, NPM3, ZNF396, PEX13, TRANK1, CORO2B, CHUK, NMRK1, EZH1, ZNF599, IARS2, RCAN1, MGAT4A, RTN4R, CDC42EP1, RPAP1, CDA, BCR, YTHDF2, USP31, NOC2L, TLCD3B, CDK12, CBY1, BHMT,
DNASE1, FLII, MAPKBP1, ZNF785, EDC4, PXMP4, PIP5KL1, DERL2, LOXL1, RPS6KA4, DAB2IP, MKRN2, RASGEF1B, PGBD4, RCL1, UBA7, RXFP4, TTC23, NAA40, EYA3, ACAP2, LRCH1, DNAAF6, ZC3H12A, PAQR5,
CD1D, TIGD7, LBH, NALF2, GNG7, RNF217, IL17B, MEIS2, MRE11, SLC38A3, RIMS4, INPP5D, GRINA, CPNE3, SIPA1L3, TULP4, PNPLA8, PSMC2, SRD5A3, GPR39, RPS6KA6, PTBP2, LINC03040, TNFRSF4, SYMPK,
KDM2A, EIF4A1, NECTIN4, STAT1, SLC22A23, SIAH2, TSLP, SLC35F6, SPTLC1, MTAP, PUS7L, IMP4, ZSCAN2, USP3, EPCAM, ZNF655, SATB1, THNSL2, GPR148, OR7C1, STARD5, STIL, CREG2, WFDC3, SLC30A6,
ARIH2, ZKSCAN2, IL36RN, NEK3, ZNF492, TBC1D32, ZNF777, PSD4, CSGALNACT1, MS4A15, ZBTB33, NME5, CPT1B, BLVRB, ADAM29, OTUB1, SLC1A3, DDX49, TOR3A, UNC5A, SYNJ1, FGF8, VGLL4, MYO7A, PDE3A,
TDRD3, NAALADL2, MCM3AP, DTNB, GPATCH11, PIP4K2C, WDR3, CXorf38, CES3, DCTN2, CRABP2, ELMOD3, HEXD, ABHD11, CCL1, TSLIG3A, MAK, SLC16A7, CALR, NUDT8, NFATC3, BORCS5, SLC6A9, RC3H2, GET1,
EIF2B3, BUB3, DGAT1, GLUD1, PSMG2, PSME3IP1, PHETA1, UQCRH, ETNK2, SLIRP-OT1, MAN1A1, ENSA, GPR62, UBE2K, ARCN1, ZFYVE27, ZNF7, PLXDC1, LINS1, TAS2R38, FXYD3, CDC42BPB, CFAP276, DPYSL3, UNC13A,
PRKCQ, TRAJ10, ERICH6, FSIP1, NFRKB, ARIH1, DCUN1D2, DERA, ECHDC1, ABHD6, PABIR3, SHC2, PPM1M, STAT3, MYO1B, MRC2, EZR, IL12B, MALT1, SHOC2, HS6ST2, PGGHG, TRIP13, ITM2C, CNOT10,
RNF157, GRK4, RTL5, NMNAT2, TWNK, RASL11B, CAMSAP1, CFAP36, SLC25A39, ZNF296, PQBP1, RSRC1, TRAF5, RAPGEF1, PLSCR4, BYSL, OCEL1, GPC4, NOXO1, ZNF2, AJAP1, CAPG, DRAM1, TGFB2, FBXW2,
MOB3A, FAM81A, WDSUB1, DCPH1, NHSL2, PTCD1, PLAUR, NUDT6, IGLC1, LIPT1, GCKR, PAFAH1B2, UBE2M, RIPK1, BPIFC, MNMIP1, CA11, CLTC, GJA3, ZNF490, PIGA, EMILIN2, DDX19B, ALS2CL, KIF23,
DNAJC25, SEC22A, PPP6R2, TP53BP1, PCDH12, TMED10, SGCB, ACOT12, RPL27, BLVRA, ATOH8, FSTL5, GSTM4, TRAJ47, GPR183, OPA1, PARP15, FCGR2A, TNIP2, ENOSF1, SIRAL1, FLT3, CHST12, PCNX2, CD5,
PDLIM3, NCS1, SCAMP4, F7, LRRC28, TMEM218, NBL1, MOCOS, GAPDH, USP25, HMHB1, MNAT1, ZNF181, CEP162, LAMTOR2, MPO, KBTBD4, NGLY1, TMEM135, USP28, NEURL4, TNFRSF1B, EFCAB11, ATP1A1, VSIR,
HPS5, MRTFB, VEZF1, SMYD5, FARSB, PALMD, TREX2, C11orf97, EDAR, DGKD, MMRN2, NPPC, PYURF, SHMT2, ZDHHC21, GAS6, LRRC61, ARMC1, STK17A, IFNL1, PWWP2A, TSKU, ARHGEF17, MBD2, PNPT1,
TP53INP2, PHGDH, FIP1L1, FAM120A, CATSPERE, ATP6V0D2, STARD9, CWF19L2, SPICE1, ZNF554, TGDS, PPP1R16A, PACSIN1, TMEM256-PLSCR3, CCDC102A, GLRX3, P2RY10, IGLV3-10, MTSS2, LAPTM4A, WDR13, TIMM44, NKRF, HAS1, SLC2A12,
ATF5, IQCE, CLDN6, SLC12A1, SEMA6D, NAA80, RSF1, SLC6A14, CD69, DNAJC1, CREB3L4, ARHGAP28, FASTKD4, NTN3, NMNAT3, TRIM21, UNCX, LEFTY1, C20orf203, PORCN, ZNF589, TSHR, CALCOCO2, FAM117B, UGT3A2,
P3H4, P2RX7, RNF126, SLC25A36, PI4KB, DLX4, ZNF316, TMEM171, SELENOS, AK9, CARMIL3, TSNAXIP1, BIRC2, MAP2K3, RAVER1, CCT8, RAD54L2, MYL11, POPDC1, DUS1L, GJB2, ZNF277, CDC14B, TRAM1, SHROOM3,
ETNK1, SATL1, C5orf34, PDZD7, TCTN3, CACNB2, GALNT10, ACOX1, SH3GL3, RCAN2, ZNF17, RNF187, CCDC126, ZNF366, MZB1, GSDMC, EPB41, RGS6, LTAP1, ERVMER34-1, LIN52, PMPCB, TBC1D13, CRYBG1, PEX5,
SMG7, HSPA13, RND1, FCSK, ADNP2, H2BC21, POU6F1, DCBLD1, EIF4G1, SLC2A6, UBL7, SRSF4, CXCR6, ARHGEF2, TBC1D31, PATJ, MYC, ITGB1, EOLA2, BRAT1, WWP1, FKBP3, UBE2A, YME1L1, LEUTX,
RAB9B, DDX6, SEPSECS, FBXL19, GPATCH4, ASB7, CD58, WDR18, SAYSD1, ATP5PO, WBP1L, SF3A2, ADCK2, RBM3, GMPPB, HEXIM1, IL4I1, ANKRD13C-DT, TRAJ53, NCKAP1, PHF21A, NMU, RPL8, PCK1, DIABLO,
CRY1, NASP, ZNF398, TUBE1, GPCPD1, MPC2, MAGOHB, VKORC1L1, PATE2, CHAT, NTAQ1, RCVRN, IMPDH2, DNAJC19, POLR3D, UGT2B4, ATP5F1D, ZNF629, PDZD8, DPPA2, RERGL, MGMT, ERBIN, NUDT17, NHLH1,
SNF8, ACAD11, PRDX3, CHEK2, KRT6A, SAE1, SLC25A2, DRG1, DCUN1D3, CYP4F8, ZNF439, DDX20, GNG8, ZNF233, ANKAR, ZNF594, TMEM184C, COQ9, ZNF511-PRAP1, PSMA5, RPL29, HECW2, ZNF133, GRAMD1B, PSTPIP2,
ERCC2, SAMD9L, KLRG1, HDAC7, CREB3, IL36R, PRDX4, BOLA3, LIN7C, ACAP3, OGFOD2, HDIP1, LPAR5, METTL25, TBX4, CSF2RB, ATG14, EN2, SMIM10L2B, SP140L, RPS19BP1, TMEM78, CTNND2, IGKJ2, TOMM5,
GGN, AKAP3, DGKA, GLRB, RIPK3, C19orf38, RNF32, CFAP99, GSS, VAMP2, VGF, PTBP1, ZNF69, VASH2, TUFM, PSD3, RCCD1, ZNF732, ZSCAN25, ZNF558, EFNA3, MAP3K13, MARCO, SEH1L, INO80E,
ATPSCKMT, ZNF792, IGKV6D-41, SLC17A5, FBXO45, FAM110A, PPAN, CDK19, GTSF1L, LMTK2, CEP85, CCDC149, COX7B, CALR3, LYNX1, KIF20A, ACAD8, SEC22B, DIRAS1, HAPLN3, ST8SIA2, TMEM79, ONECUT2, TMEM167B, MS4A6E,
ZNF79, LEO1, IRS2, ZNF677, SEPHS1, DESI2, HM13, MFHAS1, TNRC6B, FUCA1, SLURP1, CDON, PNISR, CSGALNACT2, SPPL2A, RAB5IF, DNAL1, KCNC1, ZNF823, TBPL1, XRN1, GK, POLR2L, GPR82, ODAPH,
FBXO3, ILF2, TBL2, SCG2, LACC1, NKX2-3, TIMCC, SMARCA2, WBP2NL, RNF19B, DRC12, SPN, COX15, CD300LD, CLUH, CEP97, EGFLAM, PTMA, CFAP52, MPZL3, HIRIP3, TMCO1, ZFYVE1, PC, PTGDR2,
RAD9B, PLIN2, CLK3, GFPT1, ACBD7, AGXT, SLC19A3, FOXS1, SLC7A6OS, PRKAR2A, ATP1B1, AANAT, N4BP3, ROPN1L, BAX, SMIM26, BHLHE23, PKHD1L1, GLCE, HMGCS1, ARMC7, GSK3B, PJA2, TRAPPC12, ALDH1A3,
HELZ2, RPL32, APOL2, PODXL, SNX20, TTI2, ZUP1, CBLN1, TIPE2, TMEM131L, GALM, BRWD1, SYPL2, HRH3, PTGFR, HMGA2, RMND1, MCRIP2, RPP25, KAT2B, TAF3, DYNLT5, EDN1, FCHO1, TMEM244,
SORCS3, EIF4A3, CLCA2, SNAI2, MYNN, GLIPR1L2, KRT3, ZNF92, HMGB1, ZBTB45, CD177, ARMC10, MPZL1, MRPL13, APEH, C3orf80, CD70, MTCH1, URGCP, KAT5, ATP6V0D1, YARS2, SERPINB2, CACNG2, ARPC4,
ANO7, NAA60, QARS1, CLASRP, YEATS4, ITGA10, NDRG3, MAFA, L3HYPDH, CKS1B, EAF2, TRAJ46, TOPBP1, SPRY2, C1R, APBA3, GSDMA, IL7R, HUS1, YPEL5, HOXC13, PCDHGA7, NUP62CL, SYK, NDRG2,
FZD4, MADCAM1, ZNF780A, CD9, LRTM1, RAB4A, CENPQ, PPIG, COLGALT1, EIF2B1, ZNF81, AKT2, C8orf58, ANKMY2, THAP10, MAP3K4, MAP3K10, TMEM190, ARHGAP40, CCNI2, STAG2, TUBB2A, ADRA2C, GNL2, CLCN5,
TRIM68, SPAG6, ZNF839, PDE5A, DLD, SPATA6, LZTR1, LAMTOR1, CKS2, RELL2, HMGN2, EIF1AY, TMEM126A, CCZ1, SEC13, ARMC5, SFMBT1, TUBD1, ZNF585A, MKNK1, PSMC1, NOP10, TRMO, APBB1, UIMC1,
DLX1, SEC14L5, MED18, SH3GL1, CNOT9, DOLPP1, AP5M1, RRP36, LRRC37B, SLAMF8, SNX30, NEMF, PTPRCAP, RFX6, HIKESHI, TAS1R1, ZCWPW1, KIF7, CCDC116, SNTA1, CASP2, ULK2, CYP24A1, KLF7, TRABD2B,
ZNF621, GPRC5D, PPA2, MDK, ARFGEF3, VAT1, DNAH3, CIB2, AP5S1, TEX14, ZC2HC1A, DROSHA, TTBK2, TMEM145, H2AX, BCL7C, L2HGDH, COXFA4, DHX33, PRPF4, SNX25, ITGB4, SSH3, GSTK1, C22orf46P,
ANGPTL5, SERTAD3, ZNF367, EEF1E1-BLOC1S5, CHMP6, RPL37, HSF2BP, MRPS17, DCP2, ATN1, BRCA1, SULT1A2, PPIL6, PSMD8, CIT, LEPROT, BAIAP2, FKBP8, IRAK1, SH3BP1, ST3GAL4, CHORDC1, FABP2, MBD1, INTS7,
MCMDC2, ZNF397, URB1, MTG2, LHFPL1, PCM1, HACD1, ANKS6, BMP2K, EXTL2, RSPO3, TASP1, NECAP1, HAUS6, OR51D1, CNOT12, FEM1A, DGCR8, NFATC4, FHOD1, C21orf58, TMSB15B, NUAK2, TBC1D4, NSD3,
RABGAP1, JMJD1C, HEXA, AKIRIN2, IFNAR1, CDC123, TRAJ48, BMP8B, CFAP221, VPS50, GOLM1, PCDHGA12, DDX60, RAB22A, STX16-NPEPL1, KCNAB1, KLHL40, EFEMP2, WNK1, PPP1R14A, AMACR, MYL10, ZNF521, DEK, MAPRE2,
FIBP, MNX1, ASCC3, TMEM41A, DYNC1H1, LUZP1, EZH2, MAGEB18, KCNJ5, ZNF805, ATPAF1, FAM47E, OAZ1, MEIOC, GTF3C5, SEL1L3, ASPSCR1, DYNC2I2, KDM5C, FXYD6, TEAD4, SPESP1, BRI3BP, ABRACL, IMPA2,
DGCR6L, VOPP1, STIM2, WFDC12, OPN4, PSMC4, TMEM18, NDFIP2, MREG, CNGA1, DUSP6, CCDC127, SWSAP1, LMLN, ADARB1, NEUROG2, ACP1, SULT1C3, CDKN2A, DOCK3, CNTROB, PPEF1, API5, RBM12B, PGP,
PEDS1, ANP32A, NEDD8-MDP1, IQCF3, AUTS2, KASH5, DUSP11, ALG6, PIK3CA, NCOA6, ADAM8, NEK10, ZNF524, EVI2B, IGLV6-57, NDUFB4, BCL2L11, C9orf152, SEMA4F, ERP44, EID2, ESS2, FBXO8, ALDH1A1, SPATA17,
ST3GAL6, KLRC4, WDHD1, ZMYND12, SEMA3E, TNFRSF13C, DNAJB1, MTMR11, RPS11, SIRT6, C14orf93, MAP3K12, LDB3, ALG2, ZNF738, SYSRN, CEP135, GAA, RABGAP1L, OLIG3, KIDINS220, COMMD3, NELFCD, POLR1E, OR2AG2,
SPRED3, LHX2, DHFR, ARID4A, ACY3, PPP5D1P, IGHMBP2, CEP85L, PLPP5, CCL24, WNT2B, MRPS14, ME1, ASPH, STX2, SLC7A5, CCDC141, NDUFAF6, MC3R, BTBD10, KLF14, STS, ST6GALNAC2, TBX10, GNG11,
PDIA4, TAX1BP3, EIF4E1B, PRMT3, SNRPF, DOP1A, LYVE1, MTREX, PCDHGC5, H3-3A, GARIN3, ATXN1, RNASEH1, DNAJB11, C18orf21, ZSCAN29, DCLK2, UBE2N, CD14, CATIP, MRPS18C, AGPAT3, SPIN1, NRF1, TRIM35,
SWT1, ADGRG5, PCGF3, ZNF696, JDP2, ARHGEF4, COTL1, TXNDC11, JMY, AGA, SPG21, PPP2R5E, MBP, SLC25A14, IL36B, ORMDL2, KLF3, LTV1, CACNB4, YBX3, RBPMS2, IFT122, ZMIZ2, FIBIN, ZNF254,
MEF2D, MPRIP, LRIG1, PEMT, TDG, LUC7L3, CFAP210, PRDM2, NES, C2CD2, VPS13A, UPF2, C6orf132, TMBIM6, MPC1, MYADM, SYCP2, RALBP1, ERAS, NDP, GBF1, CDO1, TBC1D8B, TEX261, EMP2,
ATP5MK, SPEF2, UCK1, CORO2A, EHD4, SACS, SEC61A1, NFKBIA, ARPC3, GIPC1, FRAS1, PLA2G12A, FGFBP3, HSDL2, ATP5PD, CEBPA, SLC25A53, CRCT1, ISL2, SATB2, PEX6, TEX38, SENP3, RAB24, OLIG1,
COX11, IKZF5, DPH2, C11orf98, IGSF8, USF3, SNX29, DDX25, POM121, IGLV10-54, TSPAN15, ZNF84, JAGN1, NCK2, CACNA1A, TCN2, CEP89, HNRNPAB, MRPL57, MRPL10, DDX54, RASA3, DCDC2B, EIPR1, UGCG,
HOXA3, NEO1, UPRT, SPAG7, CAPRIN2, MAF, CIMAP1B, ZNF845, RPS14, TCERG1, SHARPIN, ZSCAN30, SEMA3A, FCRLB, CENPL, MRFAP1L1, DPH6, LRRC25, CZIB, TINCR, MSC, RBM33, AP3S1, ELOVL7, DQX1,
LSM6, CCDC186, TTC17, TMUB2, SETD5, CBL, ID2, GGPS1, MAP3K2, PCDHGB2, CNTN4, TMEM47, SPCS1, MAP3K9, SLC25A45, PARS2, FAHD1, COPS6, ZKSCAN1, RIOK3, MIS12, ATOH7, BUB1, LAMTOR4, GPAM,
PROC, CLEC6A, CRTC2, EMC7, NCAPD3, PPP4R2, NOCT, NMRK2, NSUN2, NBAS, CBR3, SYNE2, DLEC1, AGBL2, MTHFD2L, ACTR8, CTF1, CERS6, SIX1, PLEKHA6, NANOS1, HSF2, RRP9, MNT, KIAA1191,
HS2ST1, TSHZ3, CSRNP2, ZSWIM1, RNF170, NPHS1, ADCY1, ABCC10, BCL10, ZNF567, UGT8, SLC19A2, MZT2B, MRPS21, UBE2I, WNT10A, TSPYL6, ZNF473, USP30, ETFDH, C7orf57, GOLPH3L, CPSF6, MAOA, CLSPN,
CD40, ADGRB3, MNDA, LRRTM3, FSIP2, BATF, SBK1, ST3GAL1, COPS7A, SCOC, CCDC28B, GFPT2, MAT1A, TGM6, USP9X, SERINC3, SULT1C2, PLCH1, NDNF, WDR33, SURF6, SCGB2B2, RGS14, UBTD1, INTS10,
DPAGT1, TBCCD1, UBE2F-SCLY, SLC30A4, RTN3, ALKBH8, LRRFIP1, DIXDC1, GDPGP1, ZNF19, MOB3B, TRAC, PDCL3, EEF1B2, RBM39, SPACA6, NEDD4, ATP1A3, STAU1, ANTXR1, USP10, TMEM71, PAFAH2, UNK, S100A7P3,
NKAIN4, CHTOP, ATOX1, TENT5A, SRSF6, PRR36, ACSF2, BAG2, MXD3, TULP3, IFT20, RIC8B, UTP20, RAD21, GPC3, KIF13B, RBP2, MRPS16, TOMM40, BRD9, STC2, STAM, TRAPPC1, ITGA3, SCARA5,
KLHL9, KDM1B, RBM48, MYBL2, ZNF195, FCER2, DRC10, CDC42SE1, PLEKHO2, ASAH2B, AHI1, ELF5, PTEN, UCN2, CLIP2, MTRNR2L1, NACC1, STAT6, SPOCK2, TMEM139, SYBU, FAM227A, GTPBP4, NR3C2, CARMIL1,
GID8, SAR1A, RPS25, TPM2, GUSB, CCDC138, FSTL3, CHD9, SEPHS2, PTCHD1, MXD4, EPOR, SUPT3H, CRB2, ZNF668, CSNK1G3, ESRRA, RPS23, GPRC5B, TRA2A, BCKDHA, ADI1, AKT1, LYLDT1, ORMDL3,
SPATA1, RFWD3, METTL18, CISD1, STX7, ADSS1, COBL, NXPE3, BEGAIN, LRRC15, PADI2, ADIPOQ, TENT5B, FBXL9P, ZNF329, MLC1, UBE2C, HIPK2, TMEM98, GTF2A1, SLC16A10, LIME1, NKAPL, ME2, KATNAL2,
SAMD12, DNAI4, ARAP2, TTL, TEX19, AGO4, ARFGAP1, RRP7A, CASP8, CIMAP1C, CLCN6, FRS3, RUNDC3A, DNPEP, S100B, CSNK1E, NSRP1, GANAB, MUL1, ARAF, AFG3L2, BAZ1B, CCER1, LLGL1, SH3PXD2A,
STT3B, SLF2, SOS1, GDNF, CCT7, TRIM45, DNAH7, RPS6KB2, THYN1, RPS10-NUDT3, ZNF581, PITX3, FARP2, CTNNA3, FAM216A, SEPTIN6, UBR2, CAPN14, PLLP, ZNF347, GGCT, TSPAN10, GGA1, LY6D, COPS3,
BRD3OS, PCDHA8, SPAG17, DOCK2, CD86, MED8, RPS16, KCNIP2, RAB38, ACTRT3, VPS35, ICOS, TRMT112, SLC2A2, CHRNA9, STBD1, THEM4, RPS6KC1, KLHL24, TRIM13, TMEM272, NLRC3, SOX13, TMEM214, TRAV14DV4,
ANKFY1, OSBPL6, SSB, ZNF493, SLC25A1, ECI2, PCDH18, GPR171, G3BP1, ABCG4, ATP6V0A1, LBHD1, PRPF3, PAAF1, SCRT1, CDK9, RHPN2, PLCB3, COX17, DCAF5, HHLA2, OR10G4, RALGDS, DNAJC25-GNG10, SP5,
PTS, FOXRED2, NUDT3, FBXL17, GNL3L, CIMIP2C, ZNF564, PPTC7, CPS1, RBM43, ZSCAN31, DEPDC1, ALKBH5, ZBTB41, SUSD6, TMEM62, PSMD9, TMEM160, NMNAT1, JAG2, KLF6, IGLC2, GNAQ, UPK2, MATCAP1,
PCLAF, BLACE, PIAS4, RORC, KLF10, GLS2, NOL12, SERPINB9, SNX17, PODXL2, SAMD10, ZNF571, SHPRH, PNPO, SLX9, ALG12, ZNF20, CEP19, DCAF10, ERC1, LGI4, DNAH2, ZNF280C, RPLP0, FBXO28,
STK35, NMI, ZNF484, AURKAIP1, KCNQ1, ANAPC16, LANCL1, COQ3, PIAS1, GATD1, RHOBTB3, TUSC2, FCRL1, MAB21L4, NUDT21, SNRPB2, NINJ2, C2CD3, SOCS6, SPMIP4, STK4, RUVBL2, DTD2, CSTB, IPO13,
PPP2R2D, SLC10A3, RAB3D, UBE3B, MTERF1, GNAO1, MRPL20, SPIRE1, C11orf91, ABHD15, NOTCH3, SLC16A3, DDX28, OCC1, KIF2A, CDKL2, ARHGAP12, AKR1A1, CIRSR, TUBA1B, HERPUD2, EPB41L2, ARSK, HSPB8, SPSB2,
KCNK3, UBAP1, SIRT2, PKD2L1, CLOCK, EGR3, TFIP11, MEMO1, CATSPERH, ZNF275, FAM174C, PRRG1, MAP2K5, N4BP2, EXD2, DHCR7, TEF, ERMP1, SLC25A22, MDM2, SMYD3, PRR16, EVA1B, THRAP3, GLO1,
ADAMTS3, TTC14, TRAF6, PIK3C2B, SLC36A4, ZNF711, BORCS8, CBR4, AQR, IL1R1, DVL2, SELENOW, KLHL32, ZGRF1, LPCAT1, SYNCRIP, SCGB3A2, TMEM140, TAL1, CEMP1, MFAP3, LARS2, CDK5, DNALI1, KREMEN2,
OGT, AZGP1, MEF2A, NUMB, ELK3, PIGM, PKDCC, ARL2-SNX15, ZNF527, UBAP2, KCNH8, HERC5, IFNGR2, EMD, ODF2L, TIMMDC1, ZNF136, PCYOX1L, ULK4, UBXN2A, ZNF653, SDF2, MDFIC, TTC23L, CORO1B,
PIH1D1, KCNK6, TMEM35B, CHP1, USH2A, ENPP3, GIGYF1, PSMG1, WEE1, RPL13A, RBP4, DRAXIN, SPECC1, SS18, ATXN3, UBE2T, NAA20, VNN3P, ZNF132, BLOC1S1, LRFN2, CD53, ARPC5L, NDUFS4, GPR157

Transcription factor: MED1 (mediator complex subunit 1)
